Gene set: GOBP_NEGATIVE_REGULATION_OF_TOLL_LIKE_RECEPTOR_SIGNALING_PATHWAY
Species: Homo sapiens
Database: MSigDB 2026.2.Hs, GO biological process
Description: negative regulation of toll-like receptor signaling pathway
Exact source: GO:0034122

Members (24):
- CACTIN (cactin, spliceosome C complex subunit)
- LRRC14 (leucine rich repeat containing 14)
- SMURF2 (SMAD specific E3 ubiquitin protein ligase 2)
- CD300LF (CD300 molecule like family member f)
- MIR19A (microRNA 19a)
- SMPDL3B (sphingomyelin phosphodiesterase acid like 3B)
- TGFB1 (transforming growth factor beta 1)
- IRAK3 (interleukin 1 receptor associated kinase 3)
- GPS2 (G protein pathway suppressor 2)
- NLRP2B (NLR family pyrin domain containing 2B)
- SARM1 (sterile alpha and TIR motif containing 1)
- PDPK1 (3-phosphoinositide dependent protein kinase 1)
- CD300A (CD300a molecule)
- YWHAE (tyrosine 3-monooxygenase/tryptophan 5-monooxygenase activation protein epsilon)
- SMAD6 (SMAD family member 6)
- MIR17 (microRNA 17)
- RNF115 (ring finger protein 115)
- OTUD4 (OTU deubiquitinase 4)
- SMURF1 (SMAD specific E3 ubiquitin protein ligase 1)
- ARRB2 (arrestin beta 2)
- GPR108 (G protein-coupled receptor 108)
- TYRO3 (TYRO3 protein tyrosine kinase)
- NFKBIL1 (NFKB inhibitor like 1)
- LGR4 (leucine rich repeat containing G protein-coupled receptor 4)
